Organism: Homo sapiens
Source: Harmonizome dataset DISEASES Text-mining Gene-Disease Association Evidence Scores
Set type: disease
Association: gene-disease associations from automated text-mining of biomedical literature
Measurement: association by text-mining

Genes (18):
- A1BG (alpha-1-B glycoprotein)
- NOTCH1 (notch receptor 1)
- MMP25 (matrix metallopeptidase 25)
- NBPF10 (NBPF member 10)
- SPP1 (secreted phosphoprotein 1)
- TLR4 (toll like receptor 4)
- MMP14 (matrix metallopeptidase 14)
- BMP2 (bone morphogenetic protein 2)
- IL6 (interleukin 6)
- CASR (calcium sensing receptor)
- CD68 (CD68 molecule)
- PLAU (plasminogen activator, urokinase)
- MMP1 (matrix metallopeptidase 1)
- TLR2 (toll like receptor 2)
- ALPG (alkaline phosphatase, germ cell)
- ALPP (alkaline phosphatase, placental)
- ALPL (alkaline phosphatase, biomineralization associated)
- CD40LG (CD40 ligand)

Set: tympanosclerosis
